# stress-activated protein kinase signaling cascade

Organism: Rattus norvegicus
Source: Gene Ontology annotations
Aspect: biological process
Evidence codes: IEA electronic annotation; IMP mutant phenotype; ISO sequence orthology

The series of molecular signals in which a stress-activated protein kinase (SAPK) cascade relays a signal.

Genes annotated directly (6):
- Mapk14 (mitogen activated protein kinase 14): involved in, ISO
- Map2k6 (mitogen-activated protein kinase kinase 6): involved in, ISO
- Rhoa (ras homolog family member A): involved in, IMP PMID:17369826
- Gfral (GDNF family receptor alpha like): acts upstream of or within, ISO
- Kat7 (lysine acetyltransferase 7): involved in, ISO
- Akr1b1 (aldo-keto reductase family 1 member B1): involved in, IMP PMID:16669970

Genes annotated directly: involved in, IEA; ISO (4):
Usp25, Map3k20, Map2k3, Mapk11

Further genes annotated to more specific terms (12):
- Agt (angiotensinogen)
- Cd2ap (CD2-associated protein)
- Cryab (crystallin, alpha B)
- Map2k7 (mitogen activated protein kinase kinase 7)
- Map3k13 (mitogen-activated protein kinase kinase kinase 13)
- Map3k5 (mitogen-activated protein kinase kinase kinase 5)
- Map3k7 (mitogen activated protein kinase kinase kinase 7)
- Mapk1 (mitogen activated protein kinase 1)
- Mapk13 (mitogen activated protein kinase 13)
- Mapk3 (mitogen activated protein kinase 3)
- Mapk8 (mitogen-activated protein kinase 8)
- Taok2 (TAO kinase 2)

Identifier: GO:0031098
Synonyms: SAPK signaling pathway; SAPK signalling pathway; stress-activated protein kinase signaling pathway; stress-activated protein kinase signalling pathway
Parent terms: is a cellular response to stress; is a intracellular signal transduction
Child terms with annotated genes: stress-activated MAPK cascade (16)
